Organism: Homo sapiens
Source: Harmonizome dataset HMDB Metabolites of Enzymes
Set type: metabolite
Association: protein-metabolite associations by manual literature curation
Measurement: association by literature curation

Genes (34):
APOA1, CPT1A, PLB1, P4HB, APOC3, CETP, LIPC, DGAT1, CD36, MOGAT1, PNLIPRP1, LIPA, PNPLA3, MTTP, MGLL, SLC27A1, APOB, PNLIP, CES1, LIPG, CPT1B, CEL, APOE, LIPF, APOA4,
DGAT2, MOGAT2, PNLIPRP2, MOGAT3, APOA5, LPL, LIPE, PNPLA4, CPT2

Gene set: TG(18:0/24:1(15Z)/24:1(15Z))
Link: http://www.hmdb.ca/metabolites/HMDB45057
